Curated Gene Ontology annotations of one organism
Evidence codes: ISS sequence or structural similarity

host cell Golgi membrane (cellular component, GO:0044178)
- GP (Envelopment polyprotein): located in, ISS

host cell endoplasmic reticulum membrane (cellular component, GO:0044167)
- GP: located in, ISS

virion membrane (cellular component, GO:0055036)
- GP: located in, ISS

Organism: Bhanja virus
